Gene list: Apoptosis
Organism: Homo sapiens
Source: Harmonizome dataset Reactome Pathways 2014
Set type: pathway
Link: http://www.reactome.org/PathwayBrowser/#/R-HSA-109581

Genes (146):
- ACIN1 (apoptotic chromatin condensation inducer 1)
- ADD1 (adducin 1)
- AKT1 (AKT serine/threonine kinase 1)
- AKT2 (AKT serine/threonine kinase 2)
- AKT3 (AKT serine/threonine kinase 3)
- APAF1 (apoptotic peptidase activating factor 1)
- APC (APC regulator of Wnt signaling pathway)
- ARHGAP10 (Rho GTPase activating protein 10)
- BAD (BCL2 associated agonist of cell death)
- BAK1 (BCL2 antagonist/killer 1)
- BAX (BCL2 associated X, apoptosis regulator)
- BBC3 (BCL2 binding component 3)
- BCAP31 (B cell receptor associated protein 31)
- BCL2 (BCL2 apoptosis regulator)
- BCL2L1 (BCL2 like 1)
- BCL2L11 (BCL2 like 11)
- BID (BH3 interacting domain death agonist)
- BIRC2 (baculoviral IAP repeat containing 2)
- BMF (Bcl2 modifying factor)
- BMX (BMX non-receptor tyrosine kinase)
- CASP3 (caspase 3)
- CASP6 (caspase 6)
- CASP7 (caspase 7)
- CASP8 (caspase 8)
- CASP9 (caspase 9)
- CDH1 (cadherin 1)
- CFLAR (CASP8 and FADD like apoptosis regulator)
- CLSPN (claspin)
- CTNNB1 (catenin beta 1)
- CYCS (cytochrome c, somatic)
- DBNL (drebrin like)
- DFFA (DNA fragmentation factor subunit alpha)
- DFFB (DNA fragmentation factor subunit beta)
- DIABLO (diablo IAP-binding mitochondrial protein)
- DNM1L (dynamin 1L)
- DSG1 (desmoglein 1)
- DSG2 (desmoglein 2)
- DSG3 (desmoglein 3)
- DSP (desmoplakin)
- DYNLL1 (dynein light chain LC8-type 1)
- DYNLL2 (dynein light chain LC8-type 2)
- E2F1 (E2F transcription factor 1)
- FADD (Fas associated via death domain)
- FAS (Fas cell surface death receptor)
- FASLG (Fas ligand)
- FNTA (farnesyltransferase, CAAX box, subunit alpha)
- GAS2 (growth arrest specific 2)
- GSN (gelsolin)
- GZMB (granzyme B)
- H1-0 (H1.0 linker histone)
- H1-1 (H1.1 linker histone, cluster member)
- H1-2 (H1.2 linker histone, cluster member)
- H1-3 (H1.3 linker histone, cluster member)
- H1-4 (H1.4 linker histone, cluster member)
- H1-5 (H1.5 linker histone, cluster member)
- HMGB1 (high mobility group box 1)
- HMGB2 (high mobility group box 2)
- KPNA1 (karyopherin subunit alpha 1)
- KPNB1 (karyopherin subunit beta 1)
- LMNA (lamin A/C)
- LMNB1 (lamin B1)
- MAPK8 (mitogen-activated protein kinase 8)
- MAPT (microtubule associated protein tau)
- NMT1 (N-myristoyltransferase 1)
- OCLN (occludin)
- PAK2 (p21 (RAC1) activated kinase 2)
- PKP1 (plakophilin 1)
- PLEC (plectin)
- PMAIP1 (phorbol-12-myristate-13-acetate-induced protein 1)
- PPP3CC (protein phosphatase 3 catalytic subunit gamma)
- PPP3R1 (protein phosphatase 3 regulatory subunit B, alpha)
- PRKCD (protein kinase C delta)
- PRKCQ (protein kinase C theta)
- PSMA1 (proteasome 20S subunit alpha 1)
- PSMA2 (proteasome 20S subunit alpha 2)
- PSMA3 (proteasome 20S subunit alpha 3)
- PSMA4 (proteasome 20S subunit alpha 4)
- PSMA5 (proteasome 20S subunit alpha 5)
- PSMA6 (proteasome 20S subunit alpha 6)
- PSMA7 (proteasome 20S subunit alpha 7)
- PSMA8 (proteasome 20S subunit alpha 8)
- PSMB1 (proteasome 20S subunit beta 1)
- PSMB10 (proteasome 20S subunit beta 10)
- PSMB11 (proteasome subunit beta 11)
- PSMB2 (proteasome 20S subunit beta 2)
- PSMB3 (proteasome 20S subunit beta 3)
- PSMB4 (proteasome 20S subunit beta 4)
- PSMB5 (proteasome 20S subunit beta 5)
- PSMB6 (proteasome 20S subunit beta 6)
- PSMB7 (proteasome 20S subunit beta 7)
- PSMB8 (proteasome 20S subunit beta 8)
- PSMB9 (proteasome 20S subunit beta 9)
- PSMC1 (proteasome 26S subunit, ATPase 1)
- PSMC2 (proteasome 26S subunit, ATPase 2)
- PSMC3 (proteasome 26S subunit, ATPase 3)
- PSMC4 (proteasome 26S subunit, ATPase 4)
- PSMC5 (proteasome 26S subunit, ATPase 5)
- PSMC6 (proteasome 26S subunit, ATPase 6)
- PSMD1 (proteasome 26S subunit, non-ATPase 1)
- PSMD10 (proteasome 26S subunit, non-ATPase 10)
- PSMD11 (proteasome 26S subunit, non-ATPase 11)
- PSMD12 (proteasome 26S subunit, non-ATPase 12)
- PSMD13 (proteasome 26S subunit, non-ATPase 13)
- PSMD14 (proteasome 26S subunit, non-ATPase 14)
- PSMD2 (proteasome 26S subunit ubiquitin receptor, non-ATPase 2)
- PSMD3 (proteasome 26S subunit, non-ATPase 3)
- PSMD4 (proteasome 26S subunit ubiquitin receptor, non-ATPase 4)
- PSMD5 (proteasome 26S subunit, non-ATPase 5)
- PSMD6 (proteasome 26S subunit, non-ATPase 6)
- PSMD7 (proteasome 26S subunit, non-ATPase 7)
- PSMD8 (proteasome 26S subunit, non-ATPase 8)
- PSMD9 (proteasome 26S subunit, non-ATPase 9)
- PSME1 (proteasome activator subunit 1)
- PSME2 (proteasome activator subunit 2)
- PSME3 (proteasome activator subunit 3)
- PSME4 (proteasome activator subunit 4)
- PSMF1 (proteasome inhibitor subunit 1)
- PTK2 (protein tyrosine kinase 2)
- RIPK1 (receptor interacting serine/threonine kinase 1)
- ROCK1 (Rho associated coiled-coil containing protein kinase 1)
- RPS27A (ribosomal protein S27a)
- SATB1 (SATB homeobox 1)
- SFN (stratifin)
- SPTAN1 (spectrin alpha, non-erythrocytic 1)
- STK24 (serine/threonine kinase 24)
- STK26 (serine/threonine kinase 26)
- TFDP1 (transcription factor Dp-1)
- TJP1 (tight junction protein 1)
- TJP2 (tight junction protein 2)
- TNFRSF10A (TNF receptor superfamily member 10a)
- TNFRSF10B (TNF receptor superfamily member 10b)
- TNFSF10 (TNF superfamily member 10)
- TP53 (tumor protein p53)
- TRADD (TNFRSF1A associated via death domain)
- TRAF2 (TNF receptor associated factor 2)
- UBA52 (ubiquitin A-52 residue ribosomal protein fusion product 1)
- UBB (ubiquitin B)
- UBC (ubiquitin C)
- VIM (vimentin)
- XIAP (X-linked inhibitor of apoptosis)
- YWHAB (tyrosine 3-monooxygenase/tryptophan 5-monooxygenase activation protein beta)
- YWHAE (tyrosine 3-monooxygenase/tryptophan 5-monooxygenase activation protein epsilon)
- YWHAG (tyrosine 3-monooxygenase/tryptophan 5-monooxygenase activation protein gamma)
- YWHAH (tyrosine 3-monooxygenase/tryptophan 5-monooxygenase activation protein eta)
- YWHAQ (tyrosine 3-monooxygenase/tryptophan 5-monooxygenase activation protein theta)
- YWHAZ (tyrosine 3-monooxygenase/tryptophan 5-monooxygenase activation protein zeta)
